Organism: Homo sapiens
Source: Probes & Drugs

Targets (6):
- AMPC: biochemical pActivity 4.3
- KDM4E (lysine demethylase 4E): biochemical pActivity 4.68
- CYP3A4 (cytochrome P450 family 3 subfamily A member 4): biochemical pActivity 4.6
- HSD17B10 (hydroxysteroid 17-beta dehydrogenase 10): biochemical pActivity 4.4
- LEF: biochemical pActivity 4.9
- CYP1A2 (cytochrome P450 family 1 subfamily A member 2): biochemical pActivity 5.0

Compound: ISOCORYDINE
